# spondyloepiphyseal dysplasia Kimberley type

Organism: Mus musculus
Source: Alliance of Genome Resources disease annotations
Evidence codes: IEA electronic annotation

A spondyloepiphyseal dysplasia that has material basis in heterozygous mutation in the ACAN gene on chromosome 15q26.1.

Associated genes (1):
- Acan (aggrecan): implicated via orthology, IEA based on ACAN (Hsa)

Identifier: DOID:0112282
Synonyms: SEDK
Parent terms: is a autosomal dominant disease; is a spondyloepiphyseal dysplasia
